Organism: Homo sapiens
Source: Enrichr library Rare Diseases AutoRIF ARCHS4 Predictions
Set type: genes associated with a disease
Resource: https://amp.pharm.mssm.edu/geneshot/

Genes (200):
ABL1, ACTN1, ACTN4, ADIPOR2, AHCTF1, AHCY, AKAP19, ANKRD52, ANLN, ANO6, AP2B1, AP3D1, ARHGAP11A, ASPM, ASXL1, ATAD2, ATAD3A, ATXN2L, BAG6, BAZ1B, BLTP2, BUB1, BUB1B, CAD, CANX,
CAPRIN1, CCNA2, CCT3, CCT5, CCT6A, CDC20, CDC27, CDCA2, CDK5RAP2, CEP55, CERS2, CHD4, CHERP, CKAP5, CLTC, CLUH, CNOT1, CSE1L, CTNNAL1, CXCR2P1, DDX21, DEPDC1, DHX9, DIAPH1, DPY19L1,
DYNC1H1, E2F1, EIF2AK1, EIF3A, EIF3B, EIF3C, EIF4G1, EIF4H, ESPL1, ETF1, FAM168B, FANCI, FOXM1, FUBP3, GANAB, GARS1, GATAD2A, GCN1, GNB1, GP1BA, GTF3C1, HCFC1, HDGF, HDLBP, HEATR1,
HIRA, HNRNPA2B1, HNRNPA3, HNRNPL, HNRNPU, HNRNPUL1, HSPA9, HSPD1, HUWE1, HYOU1, ILF3, INCENP, INTS1, IPO5, IPO7, IQGAP3, KDM5C, KHSRP, KIF11, KIF20A, KIF23, KIF2A, KIF2C, KIF4A, KIFC1,
KPNB1, LARP1, LMNB1, LMNB2, LRPPRC, LRRC59, MCM3, MCM4, MDC1, MFAP3L, MGAT4B, MKI67, MTHFD1, MTOR, MTPN, MYBBP1A, MYBL2, NAA50, NACC1, NCAPD2, NCAPD3, NCAPG, NCAPG2, NDST1, NOMO1,
NOMO2, NOP14, NOP9, NSD2, NUP153, NUP188, NUP205, PKM, PPM1G, PRC1, PRKDC, PRPF19, PRPF8, PRRC2A, PSMD2, PTBP1, PTPN11, QSOX2, RACGAP1, RAD23B, RANGAP1, RBM27, RCC2, RGS18, RRM2,
RUFY1, SACK1D, SERBP1, SHCBP1, SLC39A7, SLC4A2, SLC7A1, SLFN14, SMC4, SMG5, SMPD4, SNRNP200, SPAG5, SRPK1, SRRT, SSRP1, STIP1, STRN4, SUPT6H, SYNCRIP, TASOR2, TCF19, TFDP1, TLN1, TMPO,
TOP2A, TOPBP1, TPX2, TRIM28, TRIP12, TRRAP, U2AF2, UBE3C, UBR4, UGGT1, UPF1, VARS1, VCL, WDR1, WDR5, XK, XPO1, XPO7, XPOT, YAP1, YBX1, ZC3H7B, ZDHHC5, ZFP91, ZNF367

Gene set: Chromosome 11q partial deletion
